Transcription factor: TCF4 (transcription factor 4)
Species: Homo sapiens
Database: ChEA3 tissue library, retina
Content: genes co-expressed with the factor in samples of this tissue

Co-expressed genes (300):
CNTNAP4, SMAD2, SETBP1, RHBDL3, CDH7, SALL3, NOL4, ZNF594, ASXL3, TBX2, NEUROD4, VPS13C, MYO15B, PTPRZ1, GRIK2, ZNF207, ZNF532, NKD1, ZNF280D, TAOK1, CADPS, ZNF624, TCF12, THSD7A, TOX3,
CLASP2, GTF2IRD2B, ADAMTS18, MPPED2, NEXMIF, STXBP4, ANGPTL1, C3orf70, GPM6A, MYO9A, PIK3C3, ZEB2, DLL4, VN2R10P, TMTC2, CSRNP3, ZNF397, LRRC37B, NRXN3, POLI, PHLPP1, KLF12, PCDH11X, SPG11, GRIA4,
GABPB1, TRIM9, PTPRD, PPM1D, RYR3, MUM1, NCAM1, FBXW7, CCDC88A, UBN2, MAGI1, CXXC4, SSBP2, ARK2C, SRGAP3, ZNF521, ATG2B, MOB3B, SMAD4, HERC1, CRYBG3, HELZ, KDR, DDHD1, SRRM4,
STON1, GRIA1, RELCH, DET1, LGI4, DSCAM, SORCS1, ARIH1, SOX4, IGSF9B, CLK4, H3-3B, KIF1B, CECR2, CACNG5, NF1, MBTD1, CNOT2, CCNG2, BACH2, AGO4, PAK3, CNOT6L, BHLHE22, EPC1,
MSI2, PIPOX, MED13L, RIPOR2, MED13, ZNF135, SUZ12P1, NHS, SEMA6A, SENP7, CDH20, HECTD2, RASA4, BTBD8, CREBZF, FAM184B, ANKRD10, PTPRG, PAG1, ZBTB37, HUNK, TRIM67, BPTF, SEMA5B, ZNF559-ZNF177,
KMT2E, ZNF536, VSX2, BMAL1, RRN3P1, P2RY1, ZNF154, ZNF528, DMXL2, NRCAM, RIMBP2, PAN3, SCYL3, AIF1L, ZNF559, B3GLCT, DDX17, USP47, OGA, NRXN1, DACH1, ZNF385D, ST18, VSTM2B, NSG2,
ATF7IP, EPC2, NWD2, KMT5B, TTLL7, PLPPR1, HEYL, TBC1D24, RORB, FGF14, KAT6B, RP11-437B10.1, C2CD5, POU2F1, CCP110, SAR1AP4, CADM3, DPY19L2, EPHA3, ABAT, TIA1, MAB21L1, LHX9, IGF1R, FABP7,
GRIN3A, SOX2, SLC25A27, SYT6, CLCP1, UBXN7, PIAS1, NBEA, ST6GAL2, TTC21B, PTPRO, RBM5, PCYT1B, MEIS1, USP43, TFAP2B, STARD9, FRYL, ZNF423, TCP11X2, EPHB2, CDH11, TRIB2, NES, CRHR1,
RASGEF1B, MTMR10, EFCAB13, SECISBP2, CELF4, ZNF253, PHIP, ZNF662, ZNF606, ILDR2, CELF2, MATR3, NIN, RP3-389A20.5, ZC3H14, ZNF292, EML1, TTC3, CLK1, ZNF609, CEP95, DST, LRRN3, ZKSCAN2, CHD7,
PBX1, NR2E1, RAX, DENND11, TRDMT1, PGAP1, LRRTM2, STAG3, ZNF776, ZNF248, GLCCI1, PEAK1, ZSCAN29, CREB1, SCN2A, N4BP2L2, ZNF608, MEGF10, QTMAN, FOXP2, PREX1, SLAIN1, SORCS2, GPATCH2L, DLG2,
ZSWIM5, LRRC37A2, ZNF84, TOP2B, KIT, RGS8, TM2D3, NKTR, RFX3, LUC7L3, ZNF254, KALRN, LGR4, STON2, SCAND2P, TLE3, ZNF491, SF3B1, DMTF1, BBIP1, KANSL1L, RHOT1, NR2C2, DCLK2, WDFY3,
ZNF439, KDM3A, ZNF417, RP11-147L13.7, B3GALT2, CHD2, NLGN4X, ADGRL2, ZDHHC17, PCDH19, MON2, ZNF638, MYT1, TMOD2, MYEF2, AMER2, PROX1, ITSN1, ZNF704, TMEM161B, EML4, DIPK1C, PNISR, RAB11FIP1P1, ZNF660
